Organism: Caenorhabditis elegans
Source: Alliance of Genome Resources disease annotations
Evidence codes: IEA electronic annotation

Associated genes (1):
- unc-30 (Homeobox domain-containing protein;Homeobox protein unc-30): implicated via orthology, IEA based on PITX2 (Hsa)

Disease: anterior segment dysgenesis 4
An anterior segment dysgenesis that has material basis in heterozygous mutation in the PITX2 gene on chromosome 4q25.
Identifier: DOID:0080609
Synonyms: ASGD4; IHGA; IRID 2; IRID2; iridogoniodysgenesis type 2; iris hypoplasia with early onset glaucoma, autosomal dominant
Parent terms: is a autosomal dominant disease; is a anterior segment dysgenesis; is a glaucoma; is a Tooth Abnormalities
